Disease: Mesenchymal Chondrosarcoma
Species: Homo sapiens
Database: DisGeNET, curated associations
UMLS: C0206637
Class: Neoplastic Process

Associated genes (5):
- BCL2 (BCL2 apoptosis regulator): score 0.30; CTD; 1 papers
- IL1A (interleukin 1 alpha): score 0.30; CTD; 1 papers
- CD99 (CD99 molecule (Xg blood group)): score 0.30; CTD; 1 papers
- MKI67 (marker of proliferation Ki-67): score 0.30; CTD; 1 papers
- PDGFRA (platelet derived growth factor receptor alpha): score 0.30; CTD; 1 papers
